microRNA set: GATS
Species: Homo sapiens
Database: miEAA, NPInter mature

microRNAs (45):
hsa-miR-302d-3p, hsa-miR-338-3p, hsa-miR-4770, hsa-miR-214-5p, hsa-miR-520e-3p, hsa-miR-93-3p, hsa-miR-520c-3p, hsa-miR-106a-3p, hsa-miR-4295, hsa-miR-28-3p, hsa-miR-302a-3p, hsa-miR-147b-3p, hsa-miR-6088, hsa-miR-130b-3p, hsa-miR-302b-3p, hsa-miR-519d-3p, hsa-miR-134-5p, hsa-miR-526b-3p, hsa-miR-130a-3p, hsa-miR-520b-3p, hsa-miR-5688, hsa-miR-761, hsa-miR-373-3p, hsa-miR-106b-3p, hsa-miR-302e,
hsa-miR-20b-3p, hsa-miR-628-3p, hsa-miR-138-2-3p, hsa-miR-301a-3p, hsa-miR-520a-5p, hsa-miR-143-3p, hsa-miR-214-3p, hsa-miR-325, hsa-miR-454-3p, hsa-miR-3118, hsa-miR-3184-3p, hsa-miR-495-3p, hsa-miR-3666, hsa-miR-3139, hsa-miR-708-3p, hsa-miR-876-5p, hsa-miR-520d-5p, hsa-miR-423-5p, hsa-miR-301b-3p, hsa-miR-372-3p
